Gene list: Myeloid Cell Bone Marrow Mouse
Species: Mus musculus
Database: Enrichr library CellMarker 2024
Set type: marker genes of a cell type
Resource: http://bio-bigdata.hrbmu.edu.cn/CellMarker/

Genes (30):
Fcer1g, Il6ra, Il1r1, Gsr, Cd14, Cebpe, Mrc1, Fcgr2b, Cx3cr1, Nos2, Cr2, Cd68, Fcgr4, Csf1r, Mpo, Ccr2, Lgals3, Enpp1, Il3ra, Itga2b, Il7r, Il2rb, Thbd, Ifngr1, FCGR1A,
Kit, Sell, Cd40lg, Thy1, Flt3
